# positive regulation of G0 to G1 transition

Organism: Danio rerio
Source: Gene Ontology annotations
Aspect: biological process
Evidence codes: IEA electronic annotation

A cell cycle process that activates or increases the rate or extent of the transition from the G0 quiescent state to the G1 phase.

Genes annotated directly (1):
- rrm1 (ribonucleotide reductase M1 polypeptide): involved in, IEA

Identifier: GO:0070318
Parent terms: is a regulation of G0 to G1 transition; is a positive regulation of cell cycle process
Regulates: positively regulates G0 to G1 transition
